# oxidative phosphorylation

Organism: Schizosaccharomyces pombe
Source: Gene Ontology annotations
Aspect: biological process
Evidence codes: IEA electronic annotation

The phosphorylation of ADP to ATP that accompanies the oxidation of a metabolite through the operation of the respiratory chain. Oxidation of compounds establishes a proton gradient across the membrane, providing the energy for ATP synthesis.

Genes annotated directly: involved in, IEA (9):
cox12, cox6, cox7, cox4, cox5, cox13, cox8, cox1, cox9

Further genes annotated to more specific terms (38):
- atp20 (F0-ATPase subunit G)
- nde1 (NADH dehydrogenase)
- atp8 (ATP synthase F0 subunit 8)
- atp19 (F0-ATPase subunit K)
- qcr6 (ubiquinol-cytochrome-c reductase complex subunit 8)
- emi5 (succinate dehydrogenase subunit Emi5)
- cob1 (cytochrome b, Cob1 (predicted))
- cox2 (cytochrome oxidase subunit 2)
- erv1 (sulfhydryl oxidase)
- qcr10 (ubiquinol-cytochrome-c reductase complex subunit Qcr10)
- sdh2 (succinate dehydrogenase iron-sulfur subunit protein)
- atp6 (ATP synthase F0 subunit 6)
- cox3 (cytochrome oxidase subunit 3)
- tim11 (F0-ATPase subunit E)
- atp14 (F1-ATPase subunit H)
- rip1 (ubiquinol--cytochrome-c reductase catalytic subunit Rip1)
- cyt1 (cytochrome c1 Cyt1)
- cyc1 (cytochrome c)
- atp3 (F1-ATPase gamma subunit atp3)
- sdh3 (succinate dehydrogenase cytochrome B subunit)
- ndi1 (NADH dehydrogenase)
- atp18 (F0-ATPase subunit J)
- atp9 (ATP synthase F0 subunit 9)
- atp17 (F0-ATPase subunit F)
- atp1 (F1F0 ATP synthase subunit alpha)
- sdh1 (succinate dehydrogenase Sdh1)
- atp4 (F0-ATPase subunit atp4)
- qcr2 (ubiquinol-cytochrome-c reductase complex core protein Qcr2)
- inh1 (ATPase inhibitor)
- atp7 (F0-ATPase subunit D)
- qcr8 (ubiquinol--cytochrome-c reductase subunit Qcr8)
- atp2 (F1F0 ATP synthase subunit beta)
- atp16 (F1-ATPase delta subunit atp16)
- qcr7 (ubiquinol-cytochrome-c reductase complex subunit 6)
- atp5 (F0-ATPase delta subunit atp5)
- atp15 (F0-ATPase epsilon subunit Atp15)
- qcr9 (ubiquinol--cytochrome-c reductase subunit 9)
- tim18 (TIM22 inner membrane protein import complex and succinate dehydrogenase (SDH) anchor subunit Tim18)

Identifier: GO:0006119
Synonyms: respiratory-chain phosphorylation
Parent terms: is a aerobic respiration
Child terms with annotated genes: aerobic electron transport chain (29); ATP synthesis coupled electron transport (29); proton motive force-driven mitochondrial ATP synthesis (18)
